# positive regulation of striated muscle cell differentiation

Organism: Homo sapiens
Source: Harmonizome dataset GO Biological Process Annotations
Set type: biological process
Association: gene-biological process associations from curated gene annotations
Measurement: association by literature curation

Any process that activates or increases the frequency, rate or extent of striated muscle cell differentiation. (Gene Ontology, GO_0051155)

Genes (43):
ADRB1 AKAP6 BCL2 BMP10 BMP4 CAV3 CD53 CXCL12 CXCL9 CYP26B1 EDN1 EFNB2 EHD1 EHD2 FLT3LG GDF15 GREM1 HOPX MAML1 MAMSTR MAPK14 MEF2C MESP1 MORF4L2 MTOR
MYF5 MYF6 MYLK3 MYOCD MYOD1 MYOG NEK5 NRG1 PROX1 RBPJ SCGB3A1 SHH SHOX2 SMYD1 TBX1 THRA TNFSF14 WNT3A

Link: http://amigo.geneontology.org/amigo/term/GO:0051155
